# Mesenchymal Stromal cell:Tonsil

Organism: Homo sapiens
Source: Enrichr library CellMarker Augmented 2021
Set type: marker genes of a cell type
Resource: http://biocc.hrbmu.edu.cn/CellMarker/

Genes (9):
- CD14 (CD14 molecule)
- CD19 (CD19 molecule)
- CD34 (CD34 molecule)
- CD44 (CD44 molecule (IN blood group))
- ENG (endoglin)
- NT5E (5'-nucleotidase ecto)
- PECAM1 (platelet and endothelial cell adhesion molecule 1)
- PTPRC (protein tyrosine phosphatase receptor type C)
- THY1 (Thy-1 cell surface antigen)
